Organism: Macaca mulatta
Source: Gene Ontology annotations
Aspect: cellular component
Evidence codes: IBA biological aspect of ancestor; IEA electronic annotation

Genes annotated directly (9):
- ACOT8 (acyl-CoA thioesterase 8): is active in, IBA; IEA | located in, IEA
- ATM (ATM serine/threonine kinase): located in, IEA | is active in, IEA
- DAO (D-amino acid oxidase): is active in, IBA | located in, IEA
- DDO (D-aspartate oxidase): located in, IEA | is active in, IBA
- ECI2 (enoyl-CoA delta isomerase 2): is active in, IBA | located in, IEA
- HAO2 (hydroxyacid oxidase 2): is active in, IBA | located in, IEA
- IDE (insulin degrading enzyme): is active in, IBA
- PEX5: located in, IEA | is active in, IEA
- PEX7: located in, IEA | is active in, IBA

Genes annotated directly: is active in, IEA (5):
- CRYM (crystallin mu)
- EHHADH (enoyl-CoA hydratase and 3-hydroxyacyl CoA dehydrogenase)
- HSD17B4 (hydroxysteroid 17-beta dehydrogenase 4)
- IDH1 (isocitrate dehydrogenase (NADP(+)) 1)
- PIPOX (pipecolic acid and sarcosine oxidase)

Genes annotated directly: located in, IEA (13):
ABCD3, ACOX1, ACOX2, ACOX3, AGXT, CAT, HAO1, LONP2, MLYCD, NUDT7, OSGIN1, PRDX5, TYSND1

GO term: peroxisomal matrix
The volume contained within the membranes of a peroxisome; in many cells the matrix contains a crystalloid core largely composed of urate oxidase.
Identifier: GO:0005782
Synonyms: peroxisomal lumen
Parent terms: is a microbody lumen; part of peroxisome
